# CHEMBL235999

Organism: Homo sapiens
Source: DSigDB
Evidence: Therapeutic Target Database

Inhibitor (4):
ITGA5, ITGAV, ITGB1, ITGB3
